RUFY3
Homo sapiens, miEAA, miRTarBase mature

microRNAs (5):
hsa-miR-215-5p, hsa-miR-192-5p, hsa-miR-505-3p, hsa-miR-124-3p, hsa-miR-21-5p
